Therapeutic Target Database, clinical trial target

Drugs by highest clinical status
Phase 2: BZL-101 (inhibitor)


Target: Cell cycle (CC)
